Organism: Mus musculus
Source: Gene Ontology annotations
Aspect: cellular component
Evidence codes: IEA electronic annotation; IPI physical interaction; ISO sequence orthology

Genes annotated directly (2):
- Atr (ataxia telangiectasia and Rad3 related): part of, IPI PMID:11721054; IEA; ISO
- Atrip (ATR interacting protein): part of, IPI PMID:11721054; IEA; ISO

GO term: ATR-ATRIP complex
A protein complex that contains the protein kinase ATR and ATR-interacting protein (ATRIP) and binds single-stranded DNA; ssDNA binding affinity is increased in the presence of replication protein A.
Identifier: GO:0070310
Parent terms: is a nuclear protein-containing complex
